# BMP receptor activity

Organism: Canis lupus familiaris
Source: Gene Ontology annotations
Aspect: molecular function
Evidence codes: IEA electronic annotation

Combining with a member of the bone morphogenetic protein (BMP) family, and transmitting a signal across the plasma membrane to initiate a change in cell activity.

Genes annotated directly: enables, IEA (4):
- ACVR1 (activin A receptor type 1)
- BMPR1A (bone morphogenetic protein receptor type 1A)
- BMPR2 (bone morphogenetic protein receptor type 2)
- LOC102152602 (uncharacterized LOC102152602)

Identifier: GO:0098821
Parent terms: is a transmembrane receptor protein serine/threonine kinase activity
